# protein transmembrane import into intracellular organelle (GO:0044743)

Organism: Caenorhabditis elegans
Source: WormEnrichr library GO Biological Process 2018
Set type: genes annotated to a Gene Ontology biological process

Genes (26):
- C32D5.11 (RING-type domain-containing protein)
- C34C12.8 (GrpE protein homolog, mitochondrial)
- C47G2.3 (Mitochondrial import inner membrane translocase subunit tim-22)
- dnj-21 (Mitochondrial import inner membrane translocase subunit TIM14)
- F32B4.2 (Peroxisome biogenesis protein 3-2-like)
- F45G2.8 (Mitochondrial import inner membrane translocase subunit tim-16)
- F53A3.7 (DNL-type domain-containing protein)
- F56B3.11 (Mitochondrial import inner membrane translocase subunit Tim21;TIM21-like protein, mitochondrial)
- hsp-60 (Chaperonin homolog Hsp-60, mitochondrial;Heat shock protein 60)
- prx-1 (Peroxisomal ATPase PEX1)
- prx-12 (Peroxisome assembly protein 12)
- prx-5 (TPR_REGION domain-containing protein)
- prx-6 (Peroxisomal ATPase PEX1)
- R04F11.5 (Mitochondrial import inner membrane translocase subunit Tim29)
- romo-1 (Reactive oxygen species modulator 1)
- scpl-4 (Mitochondrial import inner membrane translocase subunit TIM50)
- timm-17B.1 (putative mitochondrial import inner membrane translocase subunit tim-17B.1)
- timm-17B.2 (Translocase, Inner Mitochondrial Membrane)
- timm-23 (Mitochondrial import inner membrane translocase subunit TIM23)
- tin-10 (Mitochondrial import inner membrane translocase subunit Tim10)
- tin-13 (Mitochondrial import inner membrane translocase subunit tim-13)
- tin-44 (putative mitochondrial import inner membrane translocase subunit tin-44)
- tin-9.1 (Mitochondrial import inner membrane translocase subunit Tim9)
- tomm-20 (Mitochondrial import receptor subunit TOM20 homolog)
- tomm-40 (Mitochondrial import receptor subunit TOM40 homolog)
- Y94A7B.11 (Reactive oxygen species modulator 1)
